Set: HP_BILATERAL_TONIC_CLONIC_SEIZURE
Species: Homo sapiens
Database: MSigDB 2026.2.Hs, Human Phenotype Ontology
Description: Bilateral tonic-clonic seizure. A bilateral tonic-clonic seizure is a seizure defined by a tonic (bilateral increased tone, lasting seconds to minutes) and then a clonic (bilateral sustained rhythmic jerking) phase. [https://orcid.org/0000-0002-0736-9199, PMID:28276060]
Exact source: HP:0002069

Members (439):
PUS3, RNU2-2, HHAT, KPTN, KCTD7, KCNJ11, SCN1A, SZT2, SLC6A11, ARHGEF9, MAPK10, PIGV, MT-TK, CHASERR, PAK3, TUBA8, HADHB, RRAGD, CAMK2A, CHRNB2, GPAA1, MT-TW, GLYCTK, UNC13A, KMT2D,
COQ5, PPFIBP1, MT-ND5, LMNB2, AFG2B, SEPSECS, PCDH19, TSPOAP1, NEXMIF, TSEN34, FA2H, PPP3CA, PIGT, NEUROD2, TRAPPC6B, ADGRV1, MCCC1, MT-CO2, CACNA1B, PLPBP, PDX1, CILK1, ADPRS, ATP5F1D, NDUFA1,
AFF3, CPLX1, BUB1B, KDM6A, ELFN1, PHGDH, FGFR1, LAMC3, SLC32A1, DHX16, LONP1, SLC25A22, PYCR2, MTHFR, MT-TS2, ST3GAL5, HNRNPU, DOHH, GAL, DDX59, SETD1B, RAB18, DNM1L, DNAJC5, SLC6A5,
CDC40, ARNT2, KLHL20, SLC25A19, GTPBP2, CTCF, ASPA, TRAPPC11, AFG2A, CRADD, CNTN2, KCNN2, IREB2, STXBP1, SLC2A1, ACTL6B, GABBR2, MT-ND6, MECP2, NUP214, SP110, SLC1A4, NEK1, GRIN1, PIGY,
CDKL5, DPH5, VAMP2, COX8A, TRPM3, ARX, ATP6V1B2, GPHN, FZR1, VCP, KCNB1, CACNB4, GRIA2, CSTB, SCN2A, TANGO2, GLI2, BCKDK, CLN3, GTF3C3, KCNC2, WDR26, YIPF5, GAMT, RNH1,
KICS2, CRH, PLCH1, DOLK, CERT1, COXFA4, PDSS2, GLRA2, CAMK2B, NDUFAF4, HSD17B4, CFAP20, NSD1, TSEN15, FGF12, TREM2, RPL10, TECPR2, PPP2CA, WDR62, CNTNAP2, FAR1, DPYSL5, AKT2, AHDC1,
KCNT1, STARD7, NARS1, PNKP, GJA8, CASK, HID1, PIGH, EXOC8, CRELD1, CHRNA2, RNF13, NDUFA2, GRIA3, SLC12A5, GABRA5, ASAH1, FBXL4, MAPT, BTD, UGGT1, LGI1, SETD1A, SPTAN1, CACNA1A,
IER3IP1, ERCC6, MT-CO3, KCNQ3, DHDDS, MT-CYB, PIGP, GNB1, CLN6, KDM6B, ATP1A2, HACE1, WAC, KCNH5, CACNA1H, SLC1A2, MT-TL2, GET4, WWOX, DENND5A, UFSP2, GABRG2, EIF4A2, APC2, RNU5B-1,
SLC22A5, CCDC88A, SUOX, TP53, ST3GAL3, PCYT2, ADORA2A, SARDH, CLCN2, AP2M1, ATP6AP2, SLC1A3, CUX2, JRK, PLCB1, IQSEC2, SCN1B, CARS2, TSEN2, GABRB3, FBXO28, HERC1, LAMB1, LBR, ROGDI,
TUBA1A, MT-TQ, PPIL1, ATRX, PTPMT1, MT-CO1, ZNF526, SARS1, TRIM8, CACNA1D, PDHA1, CACNA1E, KIF4A, AFG3L2, PSAP, GRIN2B, LGI4, EZH2, GNAO1, SIK1, ALDH3A2, INS, GNAI1, OGDH, ARID2,
HEXB, CLTCL1, NIPA1, RHOBTB2, NAA10, PGAP3, MT-ATP6, ARFGEF1, JKAMP, SMC1A, TMEM106B, ATP6V0A1, ABCC8, ZMYND11, FAM177A1, HCN1, DNM1, KCNQ2, AP3D1, NUS1, TSEN54, THOC2, GCK, PSEN1, PIGS,
SCN3A, CTSF, GABRA3, TMEM63B, TSFM, NDUFS4, SAMD12, SLC38A3, MT-TH, SLC4A10, RORB, ACBD6, CLPB, NPRL3, STUB1, CHD2, STX1B, ALDH7A1, ADAM22, ATP1A3, HTRA1, TEFM, HNRNPC, PIGO, CASR,
DMXL2, SV2A, DEPDC5, CAMTA1, YEATS2, PPP2R5C, PIGG, CTLA4, EPM2A, D2HGDH, DOCK7, GRM7, PIGQ, CEP85L, GABRA1, SLC7A6OS, COQ4, GRIN2A, FIG4, POGZ, KCNK4, GYS1, MARCHF6, DYRK1A, RFX7,
ESAM, TXN2, GABRD, SLC6A1, EEF1A2, ACADVL, LMAN2L, ZFHX3, TBCD, PGAP2, CIC, VPS13A, FGF13, GJA5, BAIAP2, TBCK, CERS1, GRIK2, MT-TL1, MT-TC, COL4A2, PACS2, KCNMA1, CLN8, CNKSR2,
AGO1, SCN8A, CHMP2B, GRN, LNPK, GLUL, SLC9A6, EHMT1, SYNJ1, NPRL2, PIGF, PRRT2, MSL2, CRNKL1, DEAF1, METTL23, PIGW, ACY1, RELN, POLG, SCN9A, MT-ND2, MACF1, NBEA, ATP6V1A,
SQSTM1, UBE4A, ALDH5A1, MTFMT, SATB2, CHRNA4, STAT3, SRPX2, KCNC1, UBE3A, MICAL1, MT-TF, PRPS1, MDGA2, FRRS1L, TBC1D24, EFHC1, MT-ND1, MT-TV, ATP6V0C, SEL1L, WARS1, PGBD5, FBXO22, ZNF142,
CLCN4, PGAP1, EEFSEC, PEX5, GAD1, PURA, TMEM94, RAP1GDS1, GPT2, MT-ND4, CLCN3, ACO2, NOTCH3, ADGRG1, MED16, MOCS3, MT-TS1, CABP4, PIGL, PSPH, PIDD1, MAST3, MOCS2, NHLRC1, ACADM,
NR4A2, HCN2, VPS53, PUM1, TMX2, MT-ND3, GALT, PIGA, GOSR2, CPA6, SYNGAP1, KCNA1, TCP1, INPP4A
